Organism: Homo sapiens
Source: miEAA, miRPathDB GO Biological process mature

microRNAs (15):
hsa-miR-126-3p, hsa-miR-130a-3p, hsa-miR-143-3p, hsa-miR-155-5p, hsa-miR-15b-5p, hsa-miR-181a-5p, hsa-miR-199a-5p, hsa-miR-200a-3p, hsa-miR-221-3p, hsa-miR-27a-3p, hsa-miR-331-3p, hsa-miR-378a-3p, hsa-miR-448, hsa-miR-615-3p, hsa-miR-668-3p

microRNA set: regulation of protein import
